# defense response to tumor cell (GO:0002357)

Organism: Rattus norvegicus
Source: miEAA, GO Annotations indirect mature

microRNAs (5):
- rno-miR-135a-5p
- rno-miR-146a-5p
- rno-miR-146b-5p
- rno-miR-21-5p
- rno-miR-29a-3p
